# OPALIN+ LRP4-AS1+ Layer 3-6 Oligodendrocyte CL0000128

Organism: Homo sapiens
Source: Enrichr library Azimuth Cell Types 2021
Set type: marker genes of a cell type
Resource: https://azimuth.hubmapconsortium.org/

Genes (10):
FGFR3, GJA1, LRP4-AS1, NKAIN3, OBI1-AS1, OPALIN, PRDM16-DT, RYR3, SLC1A2, TRIM59
